Set: DG(20:3(5Z,8Z,11Z)/18:4(6Z,9Z,12Z,15Z)/0:0)
Species: Homo sapiens
Database: Harmonizome dataset HMDB Metabolites of Enzymes
Link: http://www.hmdb.ca/metabolites/HMDB07454
Set type: metabolite
Association: protein-metabolite associations by manual literature curation
Measurement: association by literature curation

Genes (120):
- AGK (acylglycerol kinase)
- AKAP13 (A-kinase anchoring protein 13)
- ARAF (A-Raf proto-oncogene, serine/threonine kinase)
- ARHGAP29 (Rho GTPase activating protein 29)
- ARHGAP45 (Rho GTPase activating protein 45)
- ARHGEF2 (Rho/Rac guanine nucleotide exchange factor 2)
- ARHGEF28 (Rho guanine nucleotide exchange factor 28)
- AWAT1 (acyl-CoA wax alcohol acyltransferase 1)
- AWAT2 (acyl-CoA wax alcohol acyltransferase 2)
- BRAF (B-Raf proto-oncogene, serine/threonine kinase)
- CDC42BPA (CDC42 binding protein kinase alpha)
- CDC42BPB (CDC42 binding protein kinase beta)
- CDC42BPG (CDC42 binding protein kinase gamma)
- CDIPT (CDP-diacylglycerol--inositol 3-phosphatidyltransferase)
- CDS1 (CDP-diacylglycerol synthase 1)
- CDS2 (CDP-diacylglycerol synthase 2)
- CEL (carboxyl ester lipase)
- CHN1 (chimerin 1)
- CHN2 (chimerin 2)
- CHPT1 (choline phosphotransferase 1)
- CIT (citron rho-interacting serine/threonine kinase)
- DAGLA (diacylglycerol lipase alpha)
- DAGLB (diacylglycerol lipase beta)
- DEF8 (differentially expressed in FDCP 8 homolog)
- DGAT1 (diacylglycerol O-acyltransferase 1)
- DGAT2 (diacylglycerol O-acyltransferase 2)
- DGAT2L6 (diacylglycerol O-acyltransferase 2 like 6)
- DGKA (diacylglycerol kinase alpha)
- DGKB (diacylglycerol kinase beta)
- DGKD (diacylglycerol kinase delta)
- DGKE (diacylglycerol kinase epsilon)
- DGKG (diacylglycerol kinase gamma)
- DGKH (diacylglycerol kinase eta)
- DGKI (diacylglycerol kinase iota)
- DGKK (diacylglycerol kinase kappa)
- DGKQ (diacylglycerol kinase theta)
- DGKZ (diacylglycerol kinase zeta)
- GAL3ST1 (galactose-3-O-sulfotransferase 1)
- GMIP (GEM interacting protein)
- KSR1 (kinase suppressor of ras 1)
- KSR2 (kinase suppressor of ras 2)
- LIPC (lipase C, hepatic type)
- LIPE (lipase E, hormone sensitive type)
- LIPF (lipase F, gastric type)
- LIPG (lipase G, endothelial type)
- LPL (lipoprotein lipase)
- MOGAT1 (monoacylglycerol O-acyltransferase 1)
- MOGAT2 (monoacylglycerol O-acyltransferase 2)
- MOGAT3 (monoacylglycerol O-acyltransferase 3)
- MYO9A (myosin IXA)
- MYO9B (myosin IXB)
- PCYT1A (phosphate cytidylyltransferase 1A, choline)
- PDZD8 (PDZ domain containing 8)
- PGS1 (phosphatidylglycerophosphate synthase 1)
- PITPNM1 (phosphatidylinositol transfer protein membrane associated 1)
- PLCB1 (phospholipase C beta 1)
- PLCB2 (phospholipase C beta 2)
- PLCB3 (phospholipase C beta 3)
- PLCB4 (phospholipase C beta 4)
- PLCD1 (phospholipase C delta 1)
- PLCD3 (phospholipase C delta 3)
- PLCD4 (phospholipase C delta 4)
- PLCE1 (phospholipase C epsilon 1)
- PLCG1 (phospholipase C gamma 1)
- PLCG2 (phospholipase C gamma 2)
- PLCH1 (phospholipase C eta 1)
- PLCH2 (phospholipase C eta 2)
- PLCZ1 (phospholipase C zeta 1)
- PLEKHM1 (pleckstrin homology and RUN domain containing M1)
- PLEKHM1P1 (pleckstrin homology and RUN domain containing M1 pseudogene 1)
- PLEKHM3 (pleckstrin homology domain containing M3)
- PLPP1 (phospholipid phosphatase 1)
- PLPP2 (phospholipid phosphatase 2)
- PLPP3 (phospholipid phosphatase 3)
- PNLIP (pancreatic lipase)
- PNLIPRP1 (pancreatic lipase related protein 1)
- PNLIPRP2 (pancreatic lipase related protein 2 (gene/pseudogene))
- PNLIPRP3 (pancreatic lipase related protein 3)
- PNPLA2 (patatin like domain 2, triacylglycerol lipase)
- PNPLA3 (patatin like domain 3, 1-acylglycerol-3-phosphate O-acyltransferase)
- PNPLA4 (patatin like domain 4, phospholipase and triacylglycerol lipase)
- PRKCA (protein kinase C alpha)
- PRKCB (protein kinase C beta)
- PRKCD (protein kinase C delta)
- PRKCE (protein kinase C epsilon)
- PRKCG (protein kinase C gamma)
- PRKCH (protein kinase C eta)
- PRKCI (protein kinase C iota)
- PRKCQ (protein kinase C theta)
- PRKCZ (protein kinase C zeta)
- PRKD1 (protein kinase D1)
- PRKD2 (protein kinase D2)
- PRKD3 (protein kinase D3)
- RACGAP1 (Rac GTPase activating protein 1)
- RAF1 (Raf-1 proto-oncogene, serine/threonine kinase)
- RAPGEF2 (Rap guanine nucleotide exchange factor 2)
- RASGRP1 (RAS guanyl releasing protein 1)
- RASGRP2 (RAS guanyl releasing protein 2)
- RASGRP3 (RAS guanyl releasing protein 3)
- RASGRP4 (RAS guanyl releasing protein 4)
- RASSF1 (Ras association domain family member 1)
- RASSF5 (Ras association domain family member 5)
- ROCK1 (Rho associated coiled-coil containing protein kinase 1)
- ROCK2 (Rho associated coiled-coil containing protein kinase 2)
- SGMS1 (sphingomyelin synthase 1)
- SGMS2 (sphingomyelin synthase 2)
- SNTG1 (syntrophin gamma 1)
- STAC (SH3 and cysteine rich domain)
- STAC2 (SH3 and cysteine rich domain 2)
- STAC3 (SH3 and cysteine rich domain 3)
- TNS2 (tensin 2)
- TRPC3 (transient receptor potential cation channel subfamily C member 3)
- TRPC6 (transient receptor potential cation channel subfamily C member 6)
- TRPC7 (transient receptor potential cation channel subfamily C member 7)
- UNC13A (unc-13 homolog A)
- UNC13B (unc-13 homolog B)
- UNC13C (unc-13 homolog C)
- VAV1 (vav guanine nucleotide exchange factor 1)
- VAV2 (vav guanine nucleotide exchange factor 2)
- VAV3 (vav guanine nucleotide exchange factor 3)
